Superior colliculus, motor related, intermediate gray layer, sublayer c
Mus musculus, Enrichr library Allen Brain Atlas

Set type: genes expressed above or below the brain average in a brain structure
Resource: http://www.brain-map.org/

Up-regulated or higher (301):
Abca13, Actn2, Acvrl1, Adamts3, Adh4, Adra2b, Agtrap, Agxt2, Ahctf1, Aknad1, Aldoc, Ankrd44, Anxa2, Aqp2, Arhgap19, Arid1b, Armc3, As3mt, Asb12, Asl, Ate1, Axin2, Batf3, Bcl10, Bdh2,
Bend6, Bicc1, Bnc2, Bpifa3, C11ORF88, C14ORF166, C1ORF189, C1qb, C20ORF96, C2ORF61, C2ORF81, C4ORF46, C8ORF82, C9ORF9, Cachd1, Carmil3, Ca3, Cbln2, Ccdc86, Ccdc97, Ccl25, Cd83, Cdc25c, Cdc7, Cdh18,
Cdh24, Cdhr4, Cfap100, Cfap52, Cfh, Chrna3, Clec1b, Cmklr2, Cndp1, Cnmd, Col15a1, Col16a1, Colec10, Crebzf, Creld2, Cstf2, Cxcl5, CXORF66, Cysltr2, Dand5, Cr2, Dgkq, Dnaaf19, Dnai3, Dnajc27,
Dnase1, Doc2a, Dop1a, Dpp4, Dsg4, Dync2h1, Ece2, Enkur, Esrrb, Etfa, Fads1, Fam169a, Ffar3, Fhad1, Foxf2, Foxi3, Fxyd3, Fzd6, Gdf5, Ghrh, Ghrl, Gjd4, Gpc5, Gpr132, Gpr141,
Gpr179, Gpr35, Gpr55, Gprc5a, Grin2d, Grin3a, Gstcd, Ngb, Gzmk, H2ac15, Hdac11, Hexim2, Hipk1, Hoxb8, Hp, Hspa4l, Icmt, Id1, Ift122, Ift81, Igfals, Il13ra2, Il20, Ildr1, Inmt,
Iqcf1, Iqcg, Itga4, Kbtbd4, Kcnh8, Kcnk15, KIAA1024L, Kiss1r, Krtcap3, Lamp3, Lefty2, Lims2, LOC100505767, LOC730159, Lrg1, Lrit1, Lrr1, Lrrc18, Lsg1, Ltbp3, Mab21l1, Mageb5, Mdh1b, Me2, MGC50722,
Mid2, Mrgprd, Msx1, Mtg1, Mthfd1, Musk, Myo15a, Mzt1, Nbas, Ncr1, Nectin2, Nfkb2, Nlrc5, Nlrp9b, Nos2, Nova1, Npas1, Nr0b1, Nrip2, Ocm, Odad2, Opalin, Oplah, Oprd1, Or11h6,
Id3, Or2b11, Or6n1, Osr2, Otx2, Ovgp1, Pax3, Pcdh18, PCDHGB3, Pcdhgb6, Pcdhgb7, Pde6b, Pde6c, Pdlim5, Pdxk, Pigl, Pirb, Pkd2l2, Pkib, Plau, Plb1, Pnma5, Podxl2, Pou4f1, Ppargc1b,
Ppm1n, Ppp1r27, Ppp3r2, Prss41, Prss45, Psd4, Ptchd1, Rac2, Rarres2, Rasgrf2, Rassf1, Rbm6, Rbpms2, REG1B, Rfx6, Rfx7, Rhbg, Riiad1, Ripk4, Rpl24, Rpl27, Rwdd3, Samd11, Cd36, Scgn,
Sclt1, Scrt2, Serpinf1, Setx, Shcbp1, Sla2, Slc10a2, Slc13a2, Slc15a4, Slc16a3, Slc17a4, Slc17a6, Slc1a6, Slc22a16, Slc24a1, Slc25a18, Slc25a29, Slc25a43, Slc26a5, Slc2a9, Slc5a12, Slc67a1, Slc7a11, SLCO1B3, Smc1b,
Snapc2, Spag6, Spag8, Spdef, Spef2, Spp2, Sspo, St8sia6, Stk32b, Suclg2, Taf4b, Tbpl2, Tbx22, Tcf7l2, Tdrd1, Tfap2b, Tm4sf1, Tm4sf20, Tmem107, Tmem167, Tmem239, Tnfsf8, Tph1, Trim21, Trim55,
Trim66, Trim8, Tsku, Tst, Ttk, Ttc16, Tubgcp3, Tyrp1, Ugdh, Ugt2a2, Ush2a, Vamp4, VN1R4, Vwa3a, Vwa5b2, Wwtr1, Xkr8, Zbbx, Zbtb7b, Zfp28, Zfp467, Zfp521, Zfyve16, Zkscan17, ZNF23,
ZNF606

Down-regulated or lower (300):
Angpt4, Zfp202, Pkp2, Marco, Tmem88, Fam178b, Bnip1, Chrm4, Ppp1r3g, Fbxo8, Tm2d2, Tmub1, Mcee, Itga6, Furin, Tnfrsf8, Slc16a6, Ccs, C11ORF85, Xpa, Ankrd16, Mrps5, Fam171a2, Hira, Otol1,
C16ORF92, Lck, S100a5, Ttc22, Coq10b, Proz, Crem, Flt3l, Abca8b, Trh, CCL21, Ccl20, Lcp1, Slc12a8, Yju2b, Nr1h3, Tgfbrap1, Atp6v1b1, Manbal, Smarca4, Wnt4, Sstr3, Nxnl2, Acsm3, Akap3,
C4ORF22, Nsd1, Tmem62, Uba7, Xdh, Il17rd, Cdc34, Col14a1, Tcl1, Egln2, Lsm4, Isx, Sptlc1, Cntd1, Trmt5, Parp12, Pgd, Tomm40l, Cpne2, Cfap68, Srpx, Cd38, Niban1, Rtl3, Synrg,
Casp3, Cd209a, Entr1, Ehd2, Pcdhac1, B3galnt1, Evx2, Etfdh, Gstm5, Rufy4, Phospho2, Fgl2, Ttll8, Scmh1, Rab2b, Guca1a, Nipsnap3a, Slc7a2, Ecm1, Ncstn, Fuz, Cetn2, Vcpip1, Thap7, Jrk,
Ccdc70, Guca1b, Prr16, Klhl25, Gemin8, Ap4b1, Cd177, Oaz2, C5ORF22, Cacna1s, Rrp36, Twsg1, Htra1, Prkci, Glis1, Dhx40, Mcrs1, Parp3, Zdhhc16, Slc16a14, Itih4, Pdcd11, Nfia, Cep350, Tm6sf1,
Lrrc58, Serpina5, Dbf4, Exosc6, Pkd2, Sack1c, Myadm, Abcc8, Rnf139, Eif6, C17ORF58, Wdr76, Zfp750, Tspan31, Vill, Yap1, Cd3e, Metrnl, Trim39, Slc25a45, Uck2, Ube2e1, Hmox2, Luc7l, Pfkfb4,
Rundc1, Thop1, Tnn, Timd4, Cisd3, Sap18, Prdx4, Krt23, Myo5b, LTO1, C11ORF53, Unc119b, Siglecg, Fbln5, Procr, S100a14, Amdhd1, C9ORF16, Mrpl52, Adora2b, Tal2, Acap1, Smyd1, Bcl2l13, Qrich1,
OR11L1, Adgra3, Nat10, Trib2, Prokr2, Itgb1bp2, Kcnk13, Trmt6, Csnk2b, Mrps18b, Adrb2, UGT2B10, Rcor1, Atp8b3, Stat5b, Zfp148, Dvl2, Deaf1, Psmd10, Txk, Bcl7c, Pafah2, Jaml, Tmem218, Adora1,
Ncoa2, Nbeal2, Son, Brms1, Afm, Rab3b, Cytl1, Rpain, Mapkap1, Gcc2, Csrnp1, Thrsp, Gsdma, Tmprss12, Trim27, Ocrl, Abhd2, Ugt1a1, Pop5, Pde10a, Ankrd2, Timm50, Angptl2, Stil, Ccnb3,
Scara5, Cd226, Gba2, Dcun1d3, Insm1, Olfml2b, Cd302, Dmrt2, Fgf6, Tdg, Krt24, Zfr, Cxcl16, Tor1b, Igf2bp3, Aplf, Mei1, St6galnac6, Ccdc8, B4galt2, Chd1, C8ORF33, Kcnv1, Nlrp10, Rnf40,
Tmt1b, Rab7b, Kifc1, Vwa2, Cd8b1, Trim54, Nol11, Zc3hc1, Cela1, Muc13, Rps6kl1, Ctsz, Tusc2, Anxa7, Pgm5, Gcm2, Rnf5, Stn1, Cep290, Pdzk1ip1, Pou1f1, Klk4, Phpt1, Gtf3c4, MS4A6A,
Zc3h18, Mrpl12, Tbccd1, Hivep3, Nuak1, Zfp711, Fhl2, Zfp691, Mrps12, Tle1, Slco5a1, Sorbs2, F2, Ggt6, Tpp1, Lrriq1, Sdf2l1, Gpn2, Leo1, Btn1a1, Dach2, Rps6kb1, Lhx6, Elovl3, Cd300ld
